Organism: Homo sapiens
Source: ChEA3 tissue library, hematopoietic
Content: genes co-expressed with the factor in samples of this tissue

Co-expressed genes (300):
AGTR2, OR4K6P, TRIM63, GAPDHP15, RP11-139G7.1, MARK2P4, CXCL1P1, RP11-456A14.1, RP4-724P12.2, RP11-79M21.3, RP11-118H4.3, EIF5P2, OR5AL1, CLDN25, UBTFL3, RXFP3, PTGES3P5, SPEM2, RP11-44N17.2, RP11-667M19.5, AF238378.7, ELL2P3, RP11-223J15.2, ST6GALNAC2P1, WNT8A,
OR2AL1P, MTCO2P5, OR5AC2, RP11-561N12.8, RP11-25D10.2, OR4A18P, PIGPP4, RP4-666O22.3, RP11-428I12.1, RP1-217P22.2, RP11-810H18.1, RP11-616K6.1, PGAM1P13, AC009274.6, LYZL4, OR51A4, LIPF, RP11-397K18.1, VN1R4, KRTAP2-2, RP11-787P24.4, AC060834.2, LCE2B, RP11-1037D22.1, ADAM7,
RSPH1, OBSCN-AS1, PRAMEF30P, ZNF592, RP11-104H15.12, RP11-96F8.1, PATJ, RP11-68D16.2, RP11-174C7.1, THAP12P4, ACOT12, RP11-429A20.2, WIZP1, FAM90A27P, RP11-101E19.7, EFCAB10, RP11-548K12.3, TRUB2, OLA1P1, NOP56P2, LLNLF-18A12.1, RP11-28B23.1, CFL1P8, YAP1P1, RP11-1348G14.6,
HMGB3P27, RP11-339F13.2, FTLP3, MAP2K5, CALHM4, TXNDC12, KRTAP7-1, OR4N2, RP11-440D17.2, KRTAP13-4, RP11-195C7.2, DMRT2, BSNDP4, ASIC5, ICE2P2, HSD3BP1, HPRT1P3, OR10AG1, CLN6, CA10, TAS2R63P, ZSCAN31, ZNF414, SAGE4P, BIRC8,
SRCIN1, OR8U3, PPEF1, RPL32P33, CROCCP3, TEX38, CTD-2521M24.4, RP11-676F20.2, AC090505.5, ATOH7, OR52Y1P, SPOCD1, CHN2, PDLIM2, ADAM2, OR51M1, MYH13, EPPIN, KYNUP2, FAM177A1, TRIM49B, RP1-188K17.2, ARHGAP29, MED15P6, MTND1P27,
RP11-401N16.2, DYNAP, DUXAP6, COQ6, RFPL4AP1, GDPGP1, GPR15LG, ELOA3BP, RP11-263F14.3, OR6V1, PRAMEF8, OR2J2, ADAM24P, RP11-462H3.2, POU2F3, RP11-555K12.2, AC002069.6, OSBPL9P4, MROH2B, SPATA31D4, RP11-146E13.5, RP11-536P16.8, RP11-21I4.2, MEMO1P4, RP1-154J13.3,
RP1-215K18.4, RP11-536P16.4, RP11-54P19.1, GCNT1P4, IGLVVI-25-1, OR2V2, OR4X1, OR51F5P, OR51A2, SPRR4, YR211F11.2, GAS2L1P1, ASS1P7, NKX1-1, NMNAT1P5, OR2L3, RAB5CP2, ELSPBP1, OR2H4P, GAST, GPR6, CH17-118O6.4, OR52J2P, MYO5BP1, CCT8L2,
OR10D1P, RP11-31H15.2, RP11-402P6.3, RP11-402P6.4, ZNF859P, CPA4, RPL5P21, FOXN3P1, OR2L5, SPMAP2, APCS, KLHL38, BCL9P1, UBE2MP1, COX6B1P6, AC097463.1, RP11-107P7.6, CSAG4, NEUROD6, CTC-320C6.1, RP11-1379J22.7, AC004945.1, RP11-598O8.1, CGB3, RP11-719N22.1,
ZNF402P, IL22RA1, FAM187B, OR51F4P, RP11-1H8.6, RP11-444B24.2, SNCB, RP11-521C20.1, AC008914.1, AKR1B10P1, RP11-707E21.1, AC024082.3, PECR, HSD3BP5, HAO2, PARP1P1, PPP1R26P4, OPN4, DGAT2L6, ASB9P1, RP11-566K19.11, TRGVB, OR52B4, OR51T1, RP1-276J11.2,
ZNF733P, BARHL1, RP11-269G24.8, VN1R79P, RP11-432M8.14, OR7E155P, SRD5A3P1, RP4-808O4.2, LA16C-60H5.7, DSG4, RP1-153P14.3, AC018641.7, RP11-959F10.4, HMGCLL1, RP11-760D2.12, PEX7, FGF20, RP5-1158E12.2, RAB1C, AACSP1, P2RX2, VN1R68P, RCN1P1, SNX18P1Y, NPM1P14,
MYH6, PRAMEF12, RP11-74D3.2, OSBPL9P3, RBMXL3, OR11G2, PKD2L1, GREP1, RP11-561N12.1, CTD-2516K3.3, MTCO2P6, ARHGAP23P1, ATOH1, RP11-983G14.5, OTOL1, UGT2B10, TCP10L2, KCND3, DLK2, CYP2C18, SMPD4P2, RP11-49I11.2, AWAT1, RP11-497J7.1, RP11-493G17.4,
TUBA3E, TTL, ZNF285CP, NMNAT1P4, OR13C4, HS6ST1P1, PPM1AP1, KNCN, GJC1, IGLV3-26, WWTR1, KRT8P11, PRSS54, RP11-296E7.1, RP11-399D15.1, GAPDHP58, RP5-837I24.1, RNASEH1P2, SLC25A2, ZSCAN12P1, RP11-566K19.8, RP11-390F10.3, OR4C45, PPP1R1AP2, CFAP54

Transcription factor: DBX1 (developing brain homeobox 1)
